Phenotype: nuclear morphology: abnormal (part 1 of 2)
Species: Saccharomyces cerevisiae S288C
Database: Saccharomyces Genome Database phenotype annotations
Description: The size, shape, or appearance of the nucleus.

Genes whose perturbation gives this phenotype (202):
- SLF1: null, classical genetics, nuclear envelope (NE) abnormalities including decreased circularity and increased surface area PMID:32973112
- SIC1: null, systematic mutation set, increased fraction of cells with nuclear extensions at the nuclear envelope adjacent to the nucleolu PMID:22658600
- HTD2: null, systematic mutation set, increased fraction of cells with nuclear extensions at the nuclear envelope adjacent to the nucleolu PMID:22658600
- MCA1: null, classical genetics, potassium starvation, nuclei are condensed PMID:20491936
- RPL15B: null, classical genetics, nuclear envelope (NE) abnormalities PMID:32973112
- SNC1 (SNAP receptor SNC1): overexpression, classical genetics, see Table S7 for more details PMID:16455487
- HSP82: unspecified, classical genetics PMID:17923092
- LCB4: null, classical genetics, 12-14% increase in nuclear surface area relative to wt, with a 1.2-fold change in nuclear volume usi PMID:40608049
- CHO2: null, classical genetics, null mutant in synchronous, elutriated culture elongate their nuclei more gradually relative to wt l PMID:36627750
- NUP1: overexpression, classical genetics, see Table S7 for more details PMID:16455487
- ARP4: conditional, classical genetics, permissive temperature (25°C), a fraction of cells in log phase and long term cultures, exhibit tattered chromosomal DNA, instead o PMID:16672275; conditional, classical genetics, elevated temperature (37°C) PMID:17452364
- TMA22 (Tma22p): null, classical genetics, nuclear envelope (NE) abnormalities PMID:32973112
- SLA1: null, homozygous diploid, elevated temperature (37°C), 20% of cells lose nuclear integrity PMID:8335689
- SPT21: null, systematic mutation set, increased fraction of cells with nuclear extensions at the nuclear envelope adjacent to the nucleolu PMID:22658600
- RDL2: overexpression, classical genetics, delay or arrest with a divided nucleus in two cell bodies, indicative of late-M phase PMID:18617996
- SSF1 (rRNA-binding ribosome biosynthesis protein): null, classical genetics, ~45% of cells have nuclear envelope (NE) abnormalities including decreased circularity, increased su PMID:32973112
- MVB12: overexpression, classical genetics, delay or arrest with an undivided nucleus in one cell body, indicative of pre-M phase PMID:18617996
- PDB1: null, systematic mutation set, increased fraction of cells with nuclear extensions at the nuclear envelope adjacent to the nucleolu PMID:22658600
- NDC80: overexpression, classical genetics, see Table S7 for more details PMID:16455487
- ETR1: null, systematic mutation set, increased fraction of cells with nuclear extensions at the nuclear envelope adjacent to the nucleolu PMID:22658600
- SAR1: null, classical genetics PMID:31406088
- ATG12: null, classical genetics, nitrogen starvation, irregularly shaped nucleus often with projecting 'arms' or 'horns' PMID:22768199
- NEM1: null, classical genetics PMID:9822591; null, classical genetics, increased fraction of cells with nuclear extensions at the nuclear envelope adjacent to the nucleolu PMID:22658600; null, systematic mutation set, increased fraction of cells with nuclear extensions at the nuclear envelope adjacent to the nucleolu PMID:22658600
- IME2: overexpression, classical genetics, delay or arrest with a divided nucleus in two cell bodies, indicative of late-M phase PMID:18617996
- ATG26: overexpression, classical genetics, delay or arrest with a divided nucleus in two cell bodies, indicative of late-M phase PMID:18617996
- KAR3: null, systematic mutation set, increased fraction of cells with nuclear extensions at the nuclear envelope adjacent to the nucleolu PMID:22658600
- ATG18: null, classical genetics, nitrogen starvation, irregularly shaped nucleus often with projecting 'arms' or 'horns' PMID:22768199
- MYO2: conditional, classical genetics, elevated temperature (36°C), chitin distributed over entire cell surface and no longer localized to ring at bud neck PMID:2016335
- AIM20: overexpression, classical genetics, delay or arrest with an undivided nucleus in one cell body, indicative of pre-M phase PMID:18617996
- CST9: overexpression, classical genetics, delay or arrest with an undivided nucleus in one cell body, indicative of pre-M phase PMID:18617996
- YAP1801 (Yap1801p): overexpression, classical genetics, see Table S7 for more details PMID:16455487
- DGK1 (diacylglycerol kinase): overexpression, classical genetics PMID:18458076; overexpression, classical genetics PMID:18458075; null, classical genetics, nocodazole (20μg/ml), modest reduction in nuclear surface area and increased sphericity PMID:41060802
- PPZ1: overexpression, classical genetics, delay or arrest with an undivided nucleus in the bud neck, indicative of early-M phase PMID:18617996
- MPS3: repressible, homozygous diploid, meiotic prophase I, nuclear protrusions are absent in prophase I cells compared to wt where nuclei become irregular and  PMID:32967926
- SPO12: null, classical genetics, ~62% of cells have significant alternations in nuclear envelope (NE) shape including decreased circu PMID:32973112
- PFY1: null, classical genetics, cells often become multinucleate PMID:2404021
- EBP2: conditional, classical genetics, elevated temperature (37°C), nuclear envelope distorted into a non-spherical shape at 37 deg C PMID:21822217
- NUR1: null, classical genetics, increased nucleolar surface area relative to wt; indicative of nuclear envelope expansion PMID:32973112
- RPN12: conditional, classical genetics, elevated temperature (37°C) PMID:1563492
- SPC72: overexpression, classical genetics, many unbudded anucleate and multinucleate cells PMID:9670012
- USO1: conditional, classical genetics, elevated temperature (37°C), nuclear envelope accumulation PMID:2010462
- YBL028C: null, classical genetics, ~57% of cells have significant alternations in nuclear envelope (NE) shape including decreased circu PMID:32973112
- RPL8A: null, classical genetics, ~53% of cells have nuclear envelope (NE) abnormalities including decreased circularity, increased su PMID:32973112
- MSC1: null, classical genetics, Loss of Msc1p results in aberrant nuclear envelope morphologies in late mitosis including DSB-indepe PMID:40604292
- YPT11: overexpression, classical genetics, see Table S7 for more details PMID:16455487
- NUP159: conditional, classical genetics, permissive temperature (23°C), nuclear pores are clustered, instead of evenly distributed as in wild-type PMID:7744966
- YLL066W-B: overexpression, classical genetics, delay or arrest with an undivided nucleus in one cell body, indicative of pre-M phase PMID:18617996
- UIP5: null, classical genetics, small increase in cells with altered nuclear shape based on Esc1p, an inner nuclear membrane protein PMID:35171083
- RPL14B: null, classical genetics, nuclear envelope (NE) abnormalities including decreased circularity and increased surface area PMID:32973112
- CIN8: null, classical genetics, increased fraction of cells with nuclear extensions at the nuclear envelope adjacent to the nucleolu PMID:22658600; null, systematic mutation set, increased fraction of cells with nuclear extensions at the nuclear envelope adjacent to the nucleolu PMID:22658600
- CTF8: null, systematic mutation set, increased fraction of cells with nuclear extensions at the nuclear envelope adjacent to the nucleolu PMID:22658600
- TEC1: overexpression, classical genetics, delay or arrest with a divided nucleus in two cell bodies, indicative of late-M phase PMID:18617996
- MSN5: overexpression, classical genetics, delay or arrest with a divided nucleus in two cell bodies, indicative of late-M phase PMID:18617996
- STH1: conditional, classical genetics, nonpermissive temperature (34°C), severe nuclear envelope perturbations PMID:20110349
- SEC39: repressible, classical genetics, expansion of the outer nuclear membrane PMID:19346454
- CDC24: conditional, classical genetics, elevated temperature (36°C), multinucleate; 1-4 nuclei per cell PMID:17248617
- RPL18B: null, classical genetics, nuclear envelope (NE) abnormalities PMID:32973112
- MTR3: conditional, classical genetics, elevated temperature (37°C), nucleolus exhibits extreme disorganization, relative to wild type PMID:8534909
- TEA1: overexpression, classical genetics, delay or arrest with an undivided nucleus in the bud neck, indicative of early-M phase PMID:18617996
- RPS26B: overexpression, classical genetics, delay or arrest with a divided nucleus in two cell bodies, indicative of late-M phase PMID:18617996
- MNN10: overexpression, classical genetics, delay or arrest with a divided nucleus in two cell bodies, indicative of late-M phase PMID:18617996
- ATG4 (cysteine protease ATG4): null, classical genetics, nitrogen starvation, irregularly shaped nucleus often with projecting 'arms' or 'horns' PMID:22768199
- BRE5: null, classical genetics, increased fraction of cells with nuclear extensions at the nuclear envelope adjacent to the nucleolu PMID:22658600; null, systematic mutation set, increased fraction of cells with nuclear extensions at the nuclear envelope adjacent to the nucleolu PMID:22658600
- ATG9 (autophagy protein ATG9): null, classical genetics, nitrogen starvation, irregularly shaped nucleus often with projecting 'arms' or 'horns' PMID:22768199
- RPL22A: null, classical genetics, nuclear envelope (NE) abnormalities including decreased circularity PMID:32973112
- TOP3: null, systematic mutation set, increased fraction of cells with nuclear extensions at the nuclear envelope adjacent to the nucleolu PMID:22658600
- SEI1: null, classical genetics, null mutant has nuclear membrane deformations, where portions of the nucleus engulf cytoplasmic mate PMID:39622802
- SPC97: overexpression, classical genetics, delay or arrest with an undivided nucleus in the bud neck, indicative of early-M phase PMID:18617996
- PAH1: conditional, classical genetics PMID:17971454; null, classical genetics PMID:18458075; reduction of function, classical genetics PMID:23657815; 1 more
- NUF2: conditional, classical genetics, elevated temperature (36°C), arrested cells contain abnormally elongated nuclei located in the bud neck PMID:8188751
- SHE1: overexpression, classical genetics, delay or arrest with an undivided nucleus in the bud neck, indicative of early-M phase PMID:18617996
- SPO13: overexpression, classical genetics, delay or arrest with an undivided nucleus in one cell body, indicative of pre-M phase PMID:18617996
- RTT101: null, systematic mutation set, increased fraction of cells with nuclear extensions at the nuclear envelope adjacent to the nucleolu PMID:22658600
- CDC5: overexpression, classical genetics, see Table S7 for more details PMID:16455487; conditional, classical genetics, elevated temperature (34°C), nucleus forms a flare during nocodazole-induced mitotic arrest at restrictive temperature in only 10 PMID:25454593
- ESC1: overexpression, classical genetics, forms escapades which are elaborations of the nuclear envelope PMID:17996101
- YPL247C: overexpression, classical genetics, delay or arrest with an undivided nucleus in one cell body, indicative of pre-M phase PMID:18617996
- ATG3: null, classical genetics, nitrogen starvation, irregularly shaped nucleus often with projecting 'arms' or 'horns' PMID:22768199
- SEC20: repressible, classical genetics, expansion of the outer nuclear membrane PMID:19346454
- CSM4: null, homozygous diploid, meiotic prophase I, meiotic nucleus appears spherical and is lacking nuclear protrusions compared to wt where spherical  PMID:32967926
- EXO5 (Exo5p): null, classical genetics PMID:10628851
- CDC16: conditional, classical genetics, elevated temperature (34°C), increased fraction of cells with nuclear extensions at the nuclear envelope adjacent to the nucleolu PMID:22658600
- GIP4: overexpression, classical genetics, see Table S7 for more details PMID:16455487
- NHP10: overexpression, classical genetics, delay or arrest with a divided nucleus in two cell bodies, indicative of late-M phase PMID:18617996
- RPL1A: null, classical genetics, ~55% of cells have nuclear envelope (NE) abnormalities including decreased circularity, increased su PMID:32973112
- CLB5: overexpression, classical genetics, delay or arrest with an undivided nucleus in one cell body, indicative of pre-M phase PMID:18617996
- ATG31: null, classical genetics, nitrogen starvation, irregularly shaped nucleus often with projecting 'arms' or 'horns' PMID:22768199
- ATG10 (E2-like conjugating enzyme): null, classical genetics, nitrogen starvation, irregularly shaped nucleus often with projecting 'arms' or 'horns' PMID:22768199
- YHL042W: null, classical genetics, nuclear envelope shape distorted and not spherical PMID:31945465
- CDC14: conditional, classical genetics, elevated temperature (36°C), nuclei/spindles extend through the length of mother and bud in the arrested cell PMID:17248617
- YHR140W: null, classical genetics, discontinuity in nuclear envelope as well as clustering of nuclear pores PMID:31945465
- TSC3 (Tsc3p): null, classical genetics, severe alternations in nuclear morphology; smaller nuclear volume relative to wt cells, and abnormal PMID:40608049
- SPO7: null, classical genetics PMID:9822591; null, classical genetics, abnormally shaped nuclei; single flare due to expansion of the nuclear envelope; does not affect the PMID:21135138
- SPC2: overexpression, classical genetics, delay or arrest with a divided nucleus in two cell bodies, indicative of late-M phase PMID:18617996
- STE14: overexpression, classical genetics, proliferation of the inner nuclear membrane, characteristic for overproduction of inner membrane pro PMID:18923140
- RAD51: null, classical genetics, increased fraction of cells with nuclear extensions at the nuclear envelope adjacent to the nucleolu PMID:22658600; null, systematic mutation set, increased fraction of cells with nuclear extensions at the nuclear envelope adjacent to the nucleolu PMID:22658600
- TUB2: overexpression, classical genetics, delay or arrest with an undivided nucleus in one cell body, indicative of pre-M phase PMID:18617996
- CDC31: conditional, classical genetics, elevated temperature (36°C), nuclei/spindles extend through the length of mother and bud in the arrested cell PMID:17248617; overexpression, classical genetics, delay or arrest with an undivided nucleus in one cell body, indicative of pre-M phase PMID:18617996
- ECM1: null, classical genetics, nuclear envelope (NE) abnormalities including decreased circularity PMID:32973112
- CIK1: null, systematic mutation set, increased fraction of cells with nuclear extensions at the nuclear envelope adjacent to the nucleolu PMID:22658600
- RAD34: null, classical genetics, increased fraction of cells with nuclear extensions at the nuclear envelope adjacent to the nucleolu PMID:22658600; null, systematic mutation set, increased fraction of cells with nuclear extensions at the nuclear envelope adjacent to the nucleolu PMID:22658600
- TOM1: conditional, classical genetics, elevated temperature (37°C), the nuclear membrane was smooth and round, where wild-type nuclear membrane was wavy and invanginate PMID:10395901
- ALB1: null, classical genetics, nuclear envelope (NE) abnormalities including decreased circularity and increased surface area PMID:32973112
- MPS2: repressible, homozygous diploid, meiotic prophase I, meiotic nucleus appears spherical and is lacking nuclear protrusions compared to wt where spherical  PMID:32967926
- YHR131C: overexpression, classical genetics, delay or arrest with an undivided nucleus in one cell body, indicative of pre-M phase PMID:18617996
- CDC15: conditional, classical genetics, elevated temperature (36°C), nuclei/spindles extend through the length of mother and bud in the arrested cell PMID:17248617
- POL32: null, classical genetics, increased fraction of cells with nuclear extensions at the nuclear envelope adjacent to the nucleolu PMID:22658600; null, systematic mutation set, increased fraction of cells with nuclear extensions at the nuclear envelope adjacent to the nucleolu PMID:22658600
- PDS1: null, classical genetics, multinucleate cells PMID:27418100
- ATG29: null, classical genetics, nitrogen starvation, irregularly shaped nucleus often with projecting 'arms' or 'horns' PMID:22768199
